sterile (part 5 of 5)
Caenorhabditis elegans, WormBase phenotype annotations

Animals generate defective gametes, are otherwise unable to reproduce or they generate progeny that are unable to reproduce.

Identifier: WBPhenotype:0000688
Synonyms: semi sterile
Parent terms: is a fertility reduced
Child terms with annotated genes: male sterile (34); hermaphrodite sterile (1062); sterile progeny (805); adult-onset sterility (1)
Further genes annotated only to more specific terms: 660

Genes whose perturbation gives this phenotype, continued:
- snap-29: (allele) WB:WBVar00251006; (RNAi) WBPaper00038381
- snb-1: (allele) WB:WBVar01429602; (allele) WB:WBVar02125512
- snb-2: (allele) WB:WBVar00252472
- snf-6: (allele) WB:WBVar02147159
- snpc-1.1: (RNAi) WBPaper00029258
- snpc-3.4: (RNAi) WBPaper00029258
- snpc-4: (allele) WB:WBVar00252967; (RNAi) WBPaper00026635; (RNAi) WBPaper00029258
- snr-1: (RNAi) WBPaper00029258; (RNAi) WBPaper00036244; (RNAi) WBPaper00038381
- snr-2: (RNAi) WBPaper00038381
- snr-3: (RNAi) WBPaper00029258
- snr-4: (RNAi) WBPaper00036244; (RNAi) WBPaper00038381
- snr-5: (RNAi) WBPaper00029258; (RNAi) WBPaper00036244; (RNAi) WBPaper00038381
- snr-6: (RNAi) WBPaper00036244; (RNAi) WBPaper00038381
- snr-7: (RNAi) WBPaper00029258; (RNAi) WBPaper00038381
- snrp-200: (allele) WBPaper00059062; (RNAi) WBPaper00029258
- snrp-3: (RNAi) WBPaper00040559
- snt-1 (C2 domain-containing protein;Synaptotagmin-1): (allele) WB:WBVar01429611; (allele) WB:WBVar02125229
- snu-23: (allele) WB:WBVar00296436
- snu-66: (RNAi) WBPaper00029258; (RNAi) WBPaper00036019
- snx-1: (RNAi) WBPaper00027355
- soap-1: (allele) WB:WBVar00604065
- sop-3: (allele) WB:WBVar01473767; (RNAi) WBPaper00027756
- sor-1: (RNAi) WBPaper00027128
- sorf-2: (allele) WB:WBVar00317463
- sos-1: (RNAi) WBPaper00027756
- sox-2: (allele) WB:WBVar00317380; (allele) WB:WBVar00600924; (RNAi) WBPaper00027756; 2 more
- spat-1: (allele) WB:WBVar00251818; (allele) WB:WBVar00251842; (allele) WB:WBVar00251844
- spat-3: (allele) WB:WBVar00252699
- spcs-1: (RNAi) WBPaper00038381; (RNAi) WBPaper00040559
- spcs-2: (RNAi) WBPaper00038381
- spcs-3 (Signal peptidase complex subunit 3): (RNAi) WBPaper00038381
- spd-1: (allele) WBPaper00003120
- spd-2: (allele) WBPaper00003120; (RNAi) WBPaper00005486; (RNAi) WBPaper00036019
- spd-3: (allele) WB:WBVar00251765
- spd-5: (RNAi) WBPaper00029258
- spdl-1: (allele) WBPaper00032281; (RNAi) WBPaper00029258
- spe-11: (allele) WB:WBVar00087788
- spe-15: (RNAi) WBPaper00029258
- spe-26: (allele) WBPaper00001643; (RNAi) WBPaper00029258
- spe-4: (allele) WBPaper00033007
- spe-42: (allele) WBPaper00038162
- spe-45: (allele) WB:WBVar00252328
- spe-47 (Major sperm protein): (allele) WB:WBVar02125583
- spe-49: (allele) WBPaper00001474; (allele) WB:WBVar00253031; (allele) WB:WBVar00296713
- spe-5: (allele) WB:WBVar00251741
- spe-55: (allele) WB:WBVar00252467
- spe-57: (allele) WB:WBVar00597594; (allele) WB:WBVar00603967
- spe-6 (Serine/threonine-protein kinase spe-6): (allele) WB:WBVar00087758; (allele) WB:WBVar00087790; (allele) WB:WBVar00087804
- spg-7: (allele) WB:WBVar00251214; (RNAi) WBPaper00038381
- sphk-1 (Sphingosine kinase 1): (allele) WB:WBVar00250837
- spig-3 (DUF148 domain-containing protein): (allele) WB:WBVar02125127
- spin-2: (RNAi) WBPaper00038381
- spin-4: (allele) WBPaper00065123; (allele) WB:WBVar01429541
- spk-1: (allele) WBPaper00038049; (allele) WB:WBVar00249297; (RNAi) WBPaper00004476; 1 more
- spl-1: (allele) WB:WBVar00249715
- spn-4: (allele) WB:WBVar00249340
- spo-11: (RNAi) WBPaper00029258
- spon-1: (allele) WB:WBVar00251531
- spop-1 (Speckle-type POZ protein homolog): (allele) WB:WBVar02148010
- spot-1: (allele) WB:WBVar01474163; (allele) WB:WBVar01474404
- spt-16: (allele) WB:WBVar01429561; (allele) WB:WBVar01474360; (allele) WB:WBVar02125477
- spt-5: (RNAi) WBPaper00040984
- sptf-1 (Specificity protein transcription factor 1): (allele) WB:WBVar00249783; (allele) WB:WBVar00249812
- sptf-3: (allele) WB:WBVar00249642
- sqr-1: (allele) WB:WBVar02145120
- sqt-3: (allele) WBPaper00000465
- sqv-1: (allele) WBPaper00003405
- sqv-2: (allele) WBPaper00003405
- sqv-3: (allele) WBPaper00003405
- sqv-4: (allele) WBPaper00003405; (RNAi) WBPaper00038381
- sqv-5: (allele) WB:WBVar00249585; (RNAi) WBPaper00025169
- sqv-8: (allele) WBPaper00003405
- srbc-64: (allele) WB:WBVar00250923
- src-2 (Tyrosine protein-kinase src-2): (RNAi) WBPaper00029258
- srd-34: (allele) WB:WBVar02148285
- sre-15: (allele) WB:WBVar02146844
- sre-16 (Serpentine Receptor, class E (Epsilon)): (allele) WB:WBVar02146844
- sre-17: (allele) WB:WBVar02146844
- sre-18: (allele) WB:WBVar02146844
- sre-19: (allele) WB:WBVar02146844
- srh-142: (allele) WB:WBVar02125504
- srh-155: (allele) WB:WBVar02146688
- srh-159: (allele) WB:WBVar02146688
- srh-162 (pseudo): (allele) WB:WBVar02146688
- srh-174: (allele) WB:WBVar02146688
- srh-202: (allele) WB:WBVar02146688
- srh-215: (RNAi) WBPaper00027756
- srj-33: (allele) WB:WBVar02148356
- srj-35: (allele) WB:WBVar02148356
- srp-5: (allele) WB:WBVar00250342
- srpa-68: (RNAi) WBPaper00038381
- srpr-1.1: (RNAi) WBPaper00029258
- srsx-39: (allele) WB:WBVar01474065
- srv-7: (allele) WB:WBVar02146858
- srx-12: (allele) WB:WBVar02148008
- srxa-10: (allele) WB:WBVar01474377
- srz-47: (allele) WB:WBVar02146688
- ssb-1 (Lupus La protein): (allele) WB:WBVar00252335
- ssl-1: (allele) WB:WBVar00250286
- stam-1: (allele) WBPaper00030801
- stdh-2: (allele) WB:WBVar02141133
- sti-1 (Stress-induced-phosphoprotein 1): (RNAi) WBPaper00034672
- stim-1: (allele) WB:WBVar01474208; (RNAi) WBPaper00036019
- stip-1: (RNAi) WBPaper00029258; (RNAi) WBPaper00036244
- stl-1: (RNAi) WBPaper00029258
- str-199: (allele) WB:WBVar02146688
- str-73 (Seven TM Receptor): (allele) WB:WBVar02125138
- stt-3: (RNAi) WBPaper00038381
- stu-10: (allele) WBPaper00003120
- stu-11: (allele) WBPaper00003120
- stu-12: (allele) WBPaper00003120
- stu-13: (allele) WBPaper00003120
- stu-14: (allele) WBPaper00003120
- stu-15: (allele) WBPaper00003120
- stu-2: (allele) WB:WBVar00144717
- stu-3: (allele) WB:WBVar00241052
- stu-8: (allele) WBPaper00003120
- stu-9: (allele) WBPaper00003120
- suco-1 (SUN domain-containing protein): (allele) WBPaper00003985; (allele) WB:WBVar01474098
- suds-3 (DUF2040 domain-containing protein): (allele) WB:WBVar02148356
- sumv-2: (RNAi) WBPaper00038168
- sun-1: (allele) WBPaper00006526; (RNAi) WBPaper00029258
- sup-17: (allele) WB:WBVar00251700
- sup-30: (allele) WBPaper00000922
- sup-35: (RNAi) WBPaper00029258
- sup-37: (allele) WB:WBVar00249404; (allele) WB:WBVar00250101
- sup-40: (allele) WB:WBVar00088482
- svh-1: (allele) WB:WBVar00251495; (allele) WB:WBVar00251639
- swd-2.2: (allele) WB:WBVar00252268; (RNAi) WBPaper00029258
- swp-1 (Protein SWAP;SURP motif domain-containing protein;Suppressor of white apricot N-terminal domain-containing protein): (allele) WB:WBVar01473778
- sws-1: (RNAi) WBPaper00029258
- swsn-1 (SANT domain-containing protein;SWI/SNF complex subunit SMARCC2;SWIRM-assoc_1 domain-containing protein): (allele) WB:WBVar00252966; (RNAi) WBPaper00029258
- swsn-2.2: (allele) WB:WBVar00252086
- swsn-3: (RNAi) WBPaper00027756; (RNAi) WBPaper00027135
- swsn-4 (SWI/SNF chromatin remodeling complex core catalytic subunit swsn-4): (allele) WB:WBVar00249353; (RNAi) WBPaper00031057
- swsn-7: (allele) WB:WBVar00252778
- swsn-9: (RNAi) WBPaper00027756
- swt-5: (allele) WB:WBVar01429614
- syd-9: (allele) WB:WBVar00249666
- syf-1: (allele) WB:WBVar00252524; (RNAi) WBPaper00029258; (RNAi) WBPaper00036244; 2 more
- syf-2: (RNAi) WBPaper00029258; (RNAi) WBPaper00036244
- syf-3 (Pre-mRNA-splicing factor Syf1/CRNKL1-like C-terminal HAT-repeats domain-containing protein): (RNAi) WBPaper00025139; (RNAi) WBPaper00029258; (RNAi) WBPaper00032287; 1 more
- syp-3: (allele) WB:WBVar00250501
- syp-4: (allele) WB:WBVar00251558
- sys-1: (RNAi) WBPaper00040190; (RNAi) WBPaper00040559; (RNAi) WBPaper00036019
- syx-18: (RNAi) WBPaper00038381
- syx-3: (allele) WB:WBVar00250258; (allele) WB:WBVar00252220
- syx-4: (allele) WB:WBVar00317532; (RNAi) WBPaper00038381
- syx-5: (RNAi) WBPaper00029258; (RNAi) WBPaper00038381
- szy-2: (allele) WB:WBVar00252537
- szy-4: (RNAi) WBPaper00038381
- szy-5: (allele) WB:WBVar00249837
- T01C2.3: (allele) WBPaper00041364
- T01C3.11: (RNAi) WBPaper00038381
- T01C3.2: (allele) WB:WBVar00252612
- T01H3.11: (RNAi) WBPaper00029258
- T01H3.2 (Peroxin/Ferlin domain-containing protein): (allele) WB:WBVar02145162; (RNAi) WBPaper00029258
- T01H3.3: (allele) WB:WBVar02145162
- T02H6.11: (RNAi) WBPaper00038381; (RNAi) WBPaper00040559; (RNAi) WBPaper00040984
- T04A8.7: (allele) WB:WBVar00597542
- T05F1.9: (allele) WB:WBVar00250523
- T05G5.17 (ncRNA): (allele) WB:WBVar00249526; (RNAi) WBPaper00038381
- T05H10.1: (allele) WB:WBVar00597539
- T05H4.11: (RNAi) WBPaper00038381
- T06A10.108: (allele) WB:WBVar00250705
- T07A9.14: (RNAi) WBPaper00038381
- T07C12.4: (allele) WB:WBVar02148356
- T07F12.4: (allele) WB:WBVar00252719
- T07F8.4: (RNAi) WBPaper00029258
- T08D2.5: (RNAi) WBPaper00005486
- T08G5.19: (allele) WB:WBVar00252306
- T08G5.7: (allele) WB:WBVar00252306
- T09A5.15: (allele) WB:WBVar02145162
- T09A5.5: (allele) WB:WBVar02145162
- T10B5.3: (RNAi) WBPaper00029258
- T10E9.14: (allele) WB:WBVar00597547
- T11G6.5: (RNAi) WBPaper00038381
- T12F5.2: (RNAi) WBPaper00005486
- T13F2.2: (allele) WB:WBVar00250029
- T19B10.2: (allele) WB:WBVar00251930
- T19E7.24: (allele) WBPaper00050047
- T20B12.3: (RNAi) WBPaper00026635
- T22C1.8: (allele) WB:WBVar00250992
- T22F3.t1: (allele) WB:WBVar00597538
- T22F3.t4: (allele) WB:WBVar00597538
- T22H9.1: (RNAi) WBPaper00029258
- T23D8.3: (RNAi) WBPaper00029258
- T23G5.12: (allele) WB:WBVar00251811
- T23G5.7: (allele) WB:WBVar00251811; (RNAi) WBPaper00029258
- T23G7.2: (RNAi) WBPaper00046953
- T24H7.8: (RNAi) WBPaper00029258
- T25B9.5: (allele) WB:WBVar00252615
- T25G3.3: (RNAi) WBPaper00040559
- T26A5.13: (allele) WB:WBVar00251926
- T26A8.4: (RNAi) WBPaper00005486
- T26F2.1: (allele) WB:WBVar02148287
- T26F2.2: (allele) WB:WBVar02148287
- T26G10.1: (RNAi) WBPaper00038381
- T28D6.5: (RNAi) WBPaper00029258
- T28D6.6: (RNAi) WBPaper00029258
- T28F2.1: (allele) WB:WBVar02148286
- T28F2.2: (allele) WB:WBVar02148286
- T28F2.t1: (allele) WB:WBVar02148286
- tads-1: (RNAi) WBPaper00038381; (RNAi) WBPaper00040984
- taf-1: (allele) WB:WBVar00251716; (RNAi) WBPaper00029258
- taf-4: (RNAi) WBPaper00044281
- taf-5: (allele) WB:WBVar00252374
- tag-115: (allele) WB:WBVar02146663
- tag-151: (RNAi) WBPaper00040559
- tag-234: (allele) WB:WBVar02148200; (RNAi) WBPaper00027135
- tag-267: (RNAi) WBPaper00029258
- tag-307: (RNAi) WBPaper00038381
- tag-322: (allele) WB:WBVar01473758
- tag-325: (allele) WB:WBVar02125238
- tag-335: (RNAi) WBPaper00038381; (RNAi) WBPaper00040559
- tag-343 (RNA polymerase II-associated factor 1 homolog): (allele) WB:WBVar02148009
- tag-51: (allele) WB:WBVar00251507; (allele) WB:WBVar00251523
- tam-1 (RING-type domain-containing protein): (RNAi) WBPaper00027756
- tars-1: (RNAi) WBPaper00040559
- tat-4: (RNAi) WBPaper00029258
- tat-5: (allele) WBPaper00032450; (allele) WBPaper00040428; (RNAi) WBPaper00038381
- tatn-1: (allele) WB:WBVar00252956
- tax-2: (allele) WB:WBVar00252172
- tax-4: (allele) WB:WBVar00251840; (allele) WB:WBVar00251845
- tba-1: (RNAi) WBPaper00026635; (RNAi) WBPaper00038381
- tba-2: (RNAi) WBPaper00026635; (RNAi) WBPaper00036019
- tba-4: (RNAi) WBPaper00026635
- tbb-2: (RNAi) WBPaper00026635
- tbc-17: (allele) WB:WBVar02143871
- tbc-2 (PH domain-containing protein): (allele) WB:WBVar02148200; (RNAi) WBPaper00005486
- tbc-7: (allele) WB:WBVar00250820
- tbce-1: (allele) WB:WBVar02125155; (allele) WB:WBVar02125202
- tbg-1: (RNAi) WBPaper00005486; (RNAi) WBPaper00036429; (RNAi) WBPaper00038381
- tbx-2: (allele) WB:WBVar00249334
- tbx-33: (allele) WB:WBVar00252988; (RNAi) WBPaper00027135; (RNAi) WBPaper00038381
- tbx-35: (allele) WB:WBVar00250754
- tcer-1 (Transcription elongation regulator 1;WW domain-containing protein): (RNAi) WBPaper00029258; (RNAi) WBPaper00036244
- tct-1: (allele) WB:WBVar00251585; (RNAi) WBPaper00029258
- tdc-1: (allele) WB:WBVar00249962
- teg-4 (Splicing factor 3B subunit 3): (RNAi) WBPaper00029258; (RNAi) WBPaper00038381
- ten-1: (allele) WBPaper00032026
- tfbm-1: (allele) WB:WBVar00317421
- tfg-1: (allele) WB:WBVar00252323; (RNAi) WBPaper00038381; (RNAi) WBPaper00038310
- thoc-1: (allele) WB:WBVar00296424
- thoc-2: (allele) WBPaper00041588; (allele) WBPaper00041879; (RNAi) WBPaper00036244
- thoc-5: (RNAi) WBPaper00036244
- tif-1A: (RNAi) WBPaper00029258
- tim-1: (allele) WB:WBVar00249724
- timm-23 (Mitochondrial import inner membrane translocase subunit TIM23): (allele) WB:WBVar01429589; (allele) WB:WBVar02125211; (RNAi) WBPaper00040984
- tin-44: (RNAi) WBPaper00040984
- tin-9.2: (allele) WB:WBVar02143906; (allele) WB:WBVar02143907
- tir-1: (RNAi) WBPaper00029258
- tkt-1: (allele) WB:WBVar02146296; (RNAi) WBPaper00040984
- tlf-1: (allele) WB:WBVar00249902
- tlk-1: (allele) WB:WBVar00251284; (RNAi) WBPaper00026635; (RNAi) WBPaper00036019
- tln-1: (RNAi) WBPaper00040559; (RNAi) WBPaper00036019
- tmed-10: (allele) WB:WBVar02125170
- tmed-4: (allele) WB:WBVar00252423
- tmem-120: (allele) WB:WBVar02147159
- tmem-131: (allele) WB:WBVar01473853
- tmem-138: (allele) WB:WBVar00600981
- tmem-17: (allele) WB:WBVar00317450
- tmem-184: (allele) WB:WBVar01429615
- tmem-208: (allele) WB:WBVar00250432
- tmem-24: (allele) WB:WBVar02146295
- tni-3: (RNAi) WBPaper00026635
- toc-1: (allele) WB:WBVar00317481
- toca-2: (allele) WB:WBVar00251036
- tofu-5: (allele) WB:WBVar01474414
- tofu-7: (allele) WB:WBVar01474405; (RNAi) WBPaper00005486
- tomm-40 (Mitochondrial import receptor subunit TOM40 homolog): (allele) WB:WBVar00252972; (RNAi) WBPaper00038075; (RNAi) WBPaper00040984
- top-1: (allele) WB:WBVar00251189
- top-3A: (allele) WB:WBVar02125507; (allele) WB:WBVar02143855
- tost-1: (RNAi) WBPaper00038381
- tph-1: (allele) WB:WBVar02125153
- tpst-1: (RNAi) WBPaper00029258
- tpxl-1: (RNAi) WBPaper00038381
- tra-1: (RNAi) WBPaper00040984
- tra-3: (allele) WB:WBVar00251267
- tram-1 (Translocating chain-associated membrane protein): (allele) WB:WBVar01474072
- trcs-2: (RNAi) WBPaper00038381
- trd-1: (allele) WB:WBVar00251605; (RNAi) WBPaper00038381; (RNAi) WBPaper00040559
- tre-3: (allele) WB:WBVar02146300
- tres-1: (allele) WB:WBVar02125554
- trhr-1: (RNAi) WBPaper00029258
- trpp-11: (allele) WB:WBVar02125597
- trpp-8: (allele) WB:WBVar01429576
- trr-1: (allele) WB:WBVar00249877; (RNAi) WBPaper00027756; (RNAi) WBPaper00027135
- trt-1: (allele) WB:WBVar00252250
- try-12: (RNAi) WBPaper00029258
- tsen-34: (allele) WB:WBVar02125590
- tsn-1: (RNAi) WBPaper00027756
- tsp-15 (Tetraspanin-15): (allele) WB:WBVar00250643
- tsp-18 (TetraSPanin family): (allele) WB:WBVar02146687
- tsp-21: (allele) WB:WBVar01474147
- tsr-1: (RNAi) WBPaper00040559
- ttll-11: (allele) WB:WBVar00252614
- ttll-12 (Tubulin--tyrosine ligase-like protein 12): (allele) WB:WBVar02146654
- ttn-1: (allele) WB:WBVar02125146
- ttr-14: (RNAi) WBPaper00038381
- ttr-45: (allele) WB:WBVar02146663
- ttr-51: (allele) WB:WBVar02146663
- ttr-57: (allele) WB:WBVar00317321
- tufm-1: (allele) WB:WBVar00251056; (RNAi) WBPaper00026635
- tufm-2: (allele) WB:WBVar00252083
- tut-1 (Cytoplasmic tRNA 2-thiolation protein 1): (allele) WB:WBVar00250301
- tut-2 (Cytoplasmic tRNA 2-thiolation protein 2): (allele) WB:WBVar00252928
- txt-10 (MFS transporter): (allele) WB:WBVar02148285
- txt-5: (allele) WBPaper00033006
- tyms-1: (allele) WB:WBVar00251316; (allele) WB:WBVar02143900
- tyr-1: (allele) WB:WBVar02141101
- uaf-1: (allele) WBPaper00035439; (RNAi) WBPaper00029258; (RNAi) WBPaper00036244; 1 more
- uaf-2: (RNAi) WBPaper00038381
- uba-1: (allele) WBPaper00032030; (RNAi) WBPaper00038381
- uba-2: (RNAi) WBPaper00040559
- ubc-1: (RNAi) WBPaper00029258
- ubc-12: (allele) WB:WBVar00249677
- ubc-3: (allele) WB:WBVar02141186
- ubc-9: (allele) WB:WBVar00251464; (RNAi) WBPaper00006342; (RNAi) WBPaper00040559; 1 more
- ubq-1: (RNAi) WBPaper00026635; (RNAi) WBPaper00038381
- ubq-2: (RNAi) WBPaper00038381
- ubxn-2: (allele) WB:WBVar00296398
- ucr-1: (allele) WB:WBVar00250193; (RNAi) WBPaper00038381; (RNAi) WBPaper00040984
- ufd-1: (RNAi) WBPaper00030999; (RNAi) WBPaper00040559
- ugt-58: (allele) WB:WBVar00249972
- ula-1: (RNAi) WBPaper00044530
- ule-1: (RNAi) WBPaper00038381
- ulp-2: (allele) WB:WBVar02125154; (allele) WB:WBVar02125509; (RNAi) WBPaper00029258
- ulp-4: (allele) WBPaper00045692
- umps-1: (RNAi) WBPaper00026635
- unc-1: (allele) WB:WBVar00604004
- unc-104: (allele) WB:WBVar00249846
- unc-108: (RNAi) WBPaper00030935
- unc-112: (RNAi) WBPaper00040284; (RNAi) WBPaper00036019
- unc-118: (allele) WB:WBVar00144750
- unc-119: (allele) WB:WBVar00252617
- unc-120 (Serum response factor homolog): (allele) WB:WBVar00248740; (allele) WB:WBVar00250933; (RNAi) WBPaper00027756; 2 more
- unc-15: (allele) WB:WBVar01474346; (RNAi) WBPaper00029258
- unc-17: (allele) WB:WBVar00600881
- unc-18 (Acetylcholine regulator unc-18): (RNAi) WBPaper00027756
- unc-22: (RNAi) WBPaper00027756
- unc-26: (allele) WB:WBVar02146663
- unc-27: (allele) WB:WBVar00600918
- unc-32: (allele) WB:WBVar00604032; (allele) WB:WBVar01474203; (RNAi) WBPaper00038381; 1 more
- unc-33: (allele) WB:WBVar00600858
- unc-37: (allele) WBPaper00002829; (allele) WBPaper00003985; (allele) WBPaper00030973; 4 more
- unc-44: (allele) WB:WBVar00249397
- unc-45: (allele) WB:WBVar00252848; (RNAi) WBPaper00034672; (RNAi) WBPaper00038381; 2 more
- unc-52: (RNAi) WBPaper00027756; (RNAi) WBPaper00027135
- unc-59: (RNAi) WBPaper00029258
- unc-6: (allele) WB:WBVar02125538; (allele) WB:WBVar02141114
- unc-62: (allele) WB:WBVar00252217
- unc-64: (allele) WB:WBVar00143056
- unc-70: (allele) WB:WBVar00600885
- unc-73: (allele) WBPaper00003985; (allele) WB:WBVar00146706; (RNAi) WBPaper00027756
- unc-76: (allele) WB:WBVar01474431
- unc-78: (RNAi) WBPaper00028381
- unc-85: (allele) WB:WBVar00251640
- unc-87: (allele) WB:WBVar00601007; (allele) WB:WBVar01429638
- unc-90: (allele) WB:WBVar00144019
- unc-94: (allele) WB:WBVar00249754
- uri-1: (allele) WB:WBVar00249961; (RNAi) WBPaper00038381
- use-1: (allele) WB:WBVar02144947; (RNAi) WBPaper00029258; (RNAi) WBPaper00038381
- usp-39: (RNAi) WBPaper00029258
- usp-48: (RNAi) WBPaper00005486; (RNAi) WBPaper00038168
- usp-5: (allele) WB:WBVar00250248
- usp-50: (allele) WB:WBVar00251670
- utp-11 (putative U3 small nucleolar RNA-associated protein 11): (RNAi) WBPaper00029258
- utp-14: (RNAi) WBPaper00038381; (RNAi) WBPaper00040559
- utx-1: (allele) WB:WBVar00251894; (allele) WB:WBVar00251910
- uvs-1 (UV-stimulated scaffold protein A homolog): (RNAi) WBPaper00005486
- vab-15: (allele) WB:WBVar00249312
- vab-2: (allele) WB:WBVar00604034; (RNAi) WBPaper00027756
- vab-23 (C4H2-type domain-containing protein): (allele) WB:WBVar00250906
- vars-1: (RNAi) WBPaper00029258
- vdac-1: (allele) WB:WBVar00252162
- vgln-1: (allele) WB:WBVar00600812; (allele) WB:WBVar00603991; (RNAi) WBPaper00029258
- vha-1: (RNAi) WBPaper00038381
- vha-10: (RNAi) WBPaper00038381
- vha-11: (RNAi) WBPaper00038381
- vha-12: (RNAi) WBPaper00038381
- vha-13: (RNAi) WBPaper00038381
- vha-14: (RNAi) WBPaper00038381
- vha-15: (allele) WB:WBVar02125230
- vha-16: (RNAi) WBPaper00038381
- vha-17: (RNAi) WBPaper00038381
- vha-18: (RNAi) WBPaper00005486
- vha-19: (allele) WB:WBVar00251147; (RNAi) WBPaper00038381
- vha-2: (RNAi) WBPaper00038381
- vha-4: (RNAi) WBPaper00038381
- vha-8: (RNAi) WBPaper00038381
- vha-9: (RNAi) WBPaper00038381
- vhp-1: (RNAi) WBPaper00040984
- vit-3: (RNAi) WBPaper00040984
- vit-4: (RNAi) WBPaper00040984
- vit-5: (RNAi) WBPaper00040984
- vpr-1: (allele) WBPaper00031951
- vps-11: (RNAi) WBPaper00029258
- vps-22: (allele) WB:WBVar00251959
- vps-26 (Vacuolar protein sorting-associated protein 26): (allele) WB:WBVar00250513; (RNAi) WBPaper00027355
- vps-28: (allele) WB:WBVar00252375
- vps-33.1: (allele) WB:WBVar00250448; (allele) WB:WBVar02147749
- vps-33.2: (allele) WB:WBVar00249563; (allele) WB:WBVar02147747; (allele) WB:WBVar02147748; 2 more
- vps-35: (allele) WB:WBVar02146687
- vps-36: (allele) WB:WBVar00250475
- vps-37: (RNAi) WBPaper00029258
- vps-39: (allele) WB:WBVar00251168
- vps-4: (RNAi) WBPaper00038381
- vps-54: (allele) WB:WBVar00249621
- vps-60 (Charged multivesicular body protein 5): (allele) WB:WBVar01473768
- vps-72: (allele) WB:WBVar00296349
- vrk-1: (allele) WBPaper00032251
- W02D7.6: (allele) WB:WBVar00249819
- W02D9.2: (allele) WB:WBVar00250971
- W03F8.4: (allele) WB:WBVar01474444; (allele) WB:WBVar02125617
- W04B5.5: (RNAi) WBPaper00029258
- W04D2.4: (allele) WB:WBVar00249622
- W05E10.10: (allele) WB:WBVar02146300
- W05E10.8: (allele) WB:WBVar00249299
- W05E10.9: (allele) WB:WBVar02146300
- W05F2.3: (RNAi) WBPaper00029258
- W05F2.4: (RNAi) WBPaper00029258
- W09C3.1: (allele) WB:WBVar00251747
- W10D9.8: (allele) WBPaper00066528
- wago-2: (allele) WB:WBVar00250139
- wago-5: (allele) WB:WBVar02148200
- wapl-1: (allele) WB:WBVar00250666; (allele) WB:WBVar00250778
- wbp-2: (RNAi) WBPaper00029258
- wbp-4: (RNAi) WBPaper00029258
- wdr-5.1: (allele) WB:WBVar00249511
- wdr-5.3: (allele) WB:WBVar00250304
- wdr-60: (allele) WB:WBVar02125187
- wdr-62: (allele) WB:WBVar00252994; (allele) WB:WBVar02143867
- wee-1.3: (allele) WB:WBVar00249712; (RNAi) WBPaper00038381; (RNAi) WBPaper00032251
- wnk-1: (allele) WB:WBVar00249530
- wrb-1 (Guided entry of tail-anchored proteins factor 1): (allele) WB:WBVar01429593; (allele) WB:WBVar01474350
- wrm-1: (allele) WB:WBVar00249555; (RNAi) WBPaper00026635
- wsp-1: (allele) WB:WBVar00251201; (RNAi) WBPaper00005843
- wts-1: (allele) WB:WBVar00252632
- wve-1: (RNAi) WBPaper00029258
- xpo-1: (RNAi) WBPaper00036213; (RNAi) WBPaper00040559
- xpo-2 (Exportin-2;Exportin-2 C-terminal domain-containing protein): (allele) WB:WBVar00250430; (allele) WB:WBVar00250852; (RNAi) WBPaper00040984
- xpo-7: (allele) WB:WBVar00250728; (allele) WB:WBVar02148285
- xrn-1: (allele) WB:WBVar01474341
- xrn-2: (allele) WB:WBVar00252147; (RNAi) WBPaper00025139; (RNAi) WBPaper00036019
- Y105C5A.24: (allele) WB:WBVar00250707
- Y105E8A.2: (allele) WB:WBVar00252513
- Y110A7A.7: (allele) WB:WBVar02125506
- Y17G7B.18: (allele) WB:WBVar00251960
- Y22D7AR.20: (allele) WB:WBVar00252116
- Y22D7AR.6: (allele) WB:WBVar00252116
- Y23H5A.12: (allele) WB:WBVar00251304
- Y24D9A.10: (RNAi) WBPaper00038381
- Y24D9A.9 (ncRNA): (RNAi) WBPaper00038381
- Y37E11AL.1: (allele) WB:WBVar00296717
- Y37H9A.1: (allele) WB:WBVar00317497
- Y37H9A.11: (allele) WB:WBVar00251265
- Y38A8.4: (allele) WB:WBVar02125154
- Y38E10A.24: (RNAi) WBPaper00029258
- Y38E10A.3: (RNAi) WBPaper00029258
- Y38F2AR.16: (allele) WB:WBVar00250946
- Y38F2AR.17: (allele) WB:WBVar00250946
- Y39C12A.10: (allele) WB:WBVar02146844
- Y39C12A.2: (allele) WB:WBVar02146844
- Y39G8C.6: (allele) WB:WBVar01474341
- Y40C5A.4: (allele) WB:WBVar00296719
- Y41C4A.9 (Digestive organ expansion factor homolog): (allele) WB:WBVar00251196
- Y42H9AR.4: (allele) WB:WBVar00251659
- Y42H9B.3 (uncharacterized protein): (RNAi) WBPaper00029258
- Y43C5A.2 (Fibrinogen C-terminal domain-containing protein): (allele) WB:WBVar02146296
- Y43C5A.3 (FIP (Fungus-Induced Protein) Related): (allele) WB:WBVar02146296
- Y43F4B.11: (RNAi) WBPaper00029258
- Y43F4B.12: (RNAi) WBPaper00029258
- Y43F8B.19: (allele) WB:WBVar00250059
- Y43F8B.3: (allele) WB:WBVar00250059
- Y43H11AL.10: (allele) WB:WBVar00251235
- Y45F10D.140: (allele) WBPaper00038325; (allele) WB:WBVar00296690
- Y45F10D.7: (RNAi) WBPaper00040559
- Y46G5A.t1: (RNAi) WBPaper00029258
- Y47D3A.21: (allele) WB:WBVar00251422
- Y48A6C.11: (allele) WB:WBVar00252225; (allele) WB:WBVar00252293
- Y48A6C.12: (allele) WB:WBVar00252225; (allele) WB:WBVar00252293
- Y48B6A.13: (RNAi) WBPaper00029258
- Y48G1C.8: (RNAi) WBPaper00026635
- Y48G8AL.7: (RNAi) WBPaper00038381
- Y49F6B.2: (allele) WB:WBVar00296682; (RNAi) WBPaper00040559
- Y51A2A.4: (RNAi) WBPaper00038381
- Y51H7C.41: (RNAi) WBPaper00038381
- Y51H7C.7: (allele) WB:WBVar01429630
- Y53C12B.1: (allele) WB:WBVar00251250
- Y53F4B.5: (allele) WB:WBVar00296431
- Y54E2A.9: (allele) WB:WBVar02125574
- Y54E5A.2: (allele) WB:WBVar00251390
- Y54F10AR.1: (allele) WB:WBVar00250582; (RNAi) WBPaper00038381
- Y54H5A.2: (RNAi) WBPaper00038381
- Y55B1BM.2: (allele) WB:WBVar01474208
- Y55F3AM.11: (allele) WB:WBVar02148008
- Y55F3AM.21 (DUF7154 domain-containing protein): (allele) WB:WBVar02148008
- Y57A10A.27: (RNAi) WBPaper00029258
- Y57A10A.31 (RING-type domain-containing protein): (allele) WB:WBVar00251247
- Y57E12AL.6: (RNAi) WBPaper00038381
- Y57G11C.1147 (Protein BRICK1): (RNAi) WBPaper00036019
- Y59A8A.8: (RNAi) WBPaper00029258
- Y5F2A.4: (allele) WB:WBVar00249858
- Y61A9LA.10: (RNAi) WBPaper00040559
- Y62F5A.11: (RNAi) WBPaper00029258
- Y64G10A.7: (allele) WB:WBVar00249707
- Y65B4A.8: (RNAi) WBPaper00036244
- Y67D2.10: (allele) WB:WBVar02147159
- Y67D8C.24: (allele) WB:WBVar01474144; (allele) WB:WBVar01474406
- Y67D8C.25: (allele) WB:WBVar01474144; (allele) WB:WBVar01474406
- Y67D8C.26: (allele) WB:WBVar01474144; (allele) WB:WBVar01474406
- Y68A4A.5: (allele) WB:WBVar02146688
- Y69E1A.3: (allele) WB:WBVar00252832
- Y6B3A.2: (allele) WB:WBVar00250665
- Y71G12B.30: (RNAi) WBPaper00026635
- Y71H2AM.20 (Serine/threonine-protein phosphatase 2A activator): (RNAi) WBPaper00040984
- Y71H2B.12: (RNAi) WBPaper00029258
- Y73B6A.16: (RNAi) WBPaper00005486
- Y73F8A.1159: (allele) WB:WBVar02147832
- Y75B8A.7: (RNAi) WBPaper00040559
- Y77E11A.7: (RNAi) WBPaper00040559
- Y79H2A.3: (allele) WB:WBVar00252339
- Y82E9BR.1: (allele) WB:WBVar02147159
- Y82E9BR.17: (allele) WB:WBVar02147159
- Y82E9BR.18: (allele) WB:WBVar02147159
- Y82E9BR.19: (allele) WB:WBVar02147159
- Y82E9BR.28 (ncRNA): (allele) WB:WBVar02147159
- Y82E9BR.29: (allele) WB:WBVar02147159
- Y82E9BR.33: (allele) WB:WBVar02147159
- Y82E9BR.34: (allele) WB:WBVar02147159
- Y82E9BR.35: (allele) WB:WBVar02147159
- Y82E9BR.36: (allele) WB:WBVar02147159
- Y87G2A.1: (RNAi) WBPaper00029258
- Y92C3B.4 (ncRNA): (RNAi) WBPaper00029258; (RNAi) WBPaper00036019
- Y95D11A.1: (RNAi) WBPaper00029258
- yars-1 (Tyrosine--tRNA ligase): (allele) WB:WBVar00250482
- yars-2: (RNAi) WBPaper00029258; (RNAi) WBPaper00036019
- yju-2: (RNAi) WBPaper00029258; (RNAi) WBPaper00036244
- ykt-6: (allele) WB:WBVar00252229; (RNAi) WBPaper00029258; (RNAi) WBPaper00038381
- ZC317.1: (allele) WB:WBVar00252568
- ZC317.7: (RNAi) WBPaper00005486
- ZC328.6: (allele) WB:WBVar02146843
- ZC328.7: (allele) WB:WBVar02146843
- ZC328.8: (allele) WB:WBVar02146843
- ZC376.8: (RNAi) WBPaper00038381
- ZC434.4: (RNAi) WBPaper00038381
- zeel-1: (allele) WB:WBVar00252105
- zen-4: (allele) WB:WBVar01474382; (RNAi) WBPaper00036019
- zfh-2: (allele) WB:WBVar00249358; (RNAi) WBPaper00040559; (RNAi) WBPaper00036019
- zfp-1 (Zinc finger protein zfp-1): (RNAi) WBPaper00027756
- zfp-2: (RNAi) WBPaper00029258
- zif-1: (allele) WB:WBVar02145120
- zim-3: (allele) WB:WBVar00249785; (allele) WB:WBVar00251205
- zip-6: (allele) WB:WBVar02145163
- zip-8: (allele) WB:WBVar00249751
- zipt-7.1: (allele) WBPaper00054685
- ZK1127.3: (allele) WB:WBVar00250345
- ZK1127.4: (allele) WB:WBVar00250264; (RNAi) WBPaper00029258; (RNAi) WBPaper00005486; 1 more
- ZK1127.5: (RNAi) WBPaper00040559
- ZK1128.3: (allele) WB:WBVar00250493
- ZK1248.11: (allele) WB:WBVar02148200; (RNAi) WBPaper00029258
- ZK1248.15: (allele) WB:WBVar02148200
- ZK1248.17: (allele) WB:WBVar02148200
- ZK1248.19: (allele) WB:WBVar02148200
- ZK1248.20: (allele) WB:WBVar02148200
- ZK1248.21: (allele) WB:WBVar02148200
- ZK1248.4: (allele) WB:WBVar02148200
- ZK177.14: (allele) WBPaper00029006
- ZK218.23: (allele) WB:WBVar00250322
- ZK218.8: (allele) WB:WBVar00250322
- ZK546.2: (allele) WB:WBVar01429649
- ZK546.5: (allele) WB:WBVar00249798
- ZK632.11: (RNAi) WBPaper00036244
- ZK632.2: (allele) WB:WBVar00251121; (RNAi) WBPaper00029258
- ZK637.4: (RNAi) WBPaper00029258
- ZK686.1 (uncharacterized protein): (RNAi) WBPaper00040559
- ZK686.2: (allele) WB:WBVar01429618
- ZK686.3: (RNAi) WBPaper00029258; (RNAi) WBPaper00038381; (RNAi) WBPaper00040559
- ZK686.6: (RNAi) WBPaper00040559
- ZK688.5: (allele) WB:WBVar00252197
- ZK856.11: (RNAi) WBPaper00029258
- ZK892.11: (allele) WB:WBVar00252058
- ZK970.t1: (allele) WB:WBVar01474183
- zmp-2: (allele) WB:WBVar00252195; (RNAi) WBPaper00040984
- znf-236: (allele) WB:WBVar01429646
- znf-593: (allele) WB:WBVar00252916; (allele) WB:WBVar00296380
- znf-622: (allele) WB:WBVar00250936
- znf-706: (allele) WB:WBVar00296410
- ztf-11: (allele) WB:WBVar00251217
- ztf-13: (allele) WB:WBVar00296379
- ztf-17 (Zinc finger transcription factor family protein 17): (allele) WB:WBVar02145162
- ztf-23: (allele) WB:WBVar00296714
- zyg-1: (allele) WBPaper00003120
